phosphatidylinositol dephosphorylation
Sus scrofa, Gene Ontology annotations

The process of removing one or more phosphate groups from a phosphatidylinositol.

Identifier: GO:0046856
Synonyms: phosphoinositide dephosphorylation
Parent terms: is a phosphatidylinositol metabolic process; is a phospholipid dephosphorylation
Aspect: biological process
Evidence codes: IBA biological aspect of ancestor; IEA electronic annotation

Genes annotated directly (3):
- LOC106510645 (myotubularin-related protein 9-like): involved in, IBA
- MTMR8 (myotubularin related protein 8): involved in, IBA
- MTMR9 (myotubularin related protein 9): involved in, IBA

Genes annotated directly: involved in, IEA; IBA (5):
PIP4P2, INPP5E, MTMR7, PIP4P1, MTMR1

Genes annotated directly: involved in, IEA (15):
- SYNJ2 (synaptojanin 2)
- SYNJ1 (synaptojanin 1)
- BPNT1 (3'(2'), 5'-bisphosphate nucleotidase 1)
- INPP5J (inositol polyphosphate-5-phosphatase J)
- IMPA2 (inositol monophosphatase 2)
- INPPL1 (inositol polyphosphate phosphatase like 1)
- BPNT2 (3'(2'), 5'-bisphosphate nucleotidase 2)
- IMPA1 (inositol monophosphatase 1)
- INPP5K (inositol polyphosphate-5-phosphatase K)
- FIG4 (FIG4 phosphoinositide 5-phosphatase)
- INPP1 (inositol polyphosphate-1-phosphatase)
- INPP5A (inositol polyphosphate-5-phosphatase A)
- INPP5D (inositol polyphosphate-5-phosphatase D)
- INPP5B (inositol polyphosphate-5-phosphatase B)
- OCRL (OCRL inositol polyphosphate-5-phosphatase)

Genes annotated directly: involved in, IBA; IEA (6):
- INPP5F (inositol polyphosphate-5-phosphatase F)
- LOC100739485 (phosphatidylinositol-3,5-bisphosphate 3-phosphatase MTMR6)
- MTM1 (myotubularin 1)
- MTMR2 (myotubularin related protein 2)
- MTMR3 (myotubularin related protein 3)
- MTMR4 (myotubularin related protein 4)
